microRNA set: GO0006534 cysteine metabolic process
Species: Homo sapiens
Database: miEAA, miRWalk GO mature

microRNAs (9):
hsa-miR-26b-5p hsa-miR-222-3p hsa-miR-192-5p hsa-miR-124-3p hsa-miR-335-5p hsa-miR-215-5p hsa-miR-15a-5p hsa-miR-24-3p hsa-miR-155-5p
